Set: cardiomyopathy
Species: Homo sapiens
Database: Harmonizome dataset GeneRIF Biological Term Annotations
Description: A group of diseases in which the dominant feature is the involvement of the CARDIAC MUSCLE itself. Cardiomyopathies are classified according to their predominant pathophysiological features (DILATED CARDIOMYOPATHY; HYPERTROPHIC CARDIOMYOPATHY; RESTRICTIVE CARDIOMYOPATHY) or their etiological/pathological factors (CARDIOMYOPATHY, ALCOHOLIC; ENDOCARDIAL FIBROELASTOSIS).. A disease of the heart muscle or myocardium proper. Cardiomyopathies may be classified as either primary or secondary, on the basis of etiology, or on the pathophysiology of the lesion: hypertrophic, dilated, or restrictive. (Experimental Factor Ontology, EFO_0000318)
Set type: biological term
Association: gene-biological term associations from literature-supported statements describing functions of genes
Measurement: association by literature curation

Genes (298):
AARS1, ABCC5, ABCC9, ACE, ACE2, ACTC1, ADIPOQ, ADORA1, ADRA2C, ADRB1, ADRB2, AGER, AGT, AGTR1, AGTR2, ALDH2, ALMS1, ANKRD1, ANO5, APOO, AR, BAG3, BIN1, BIRC5, BMP4,
BSG, CA1, CA2, CALM3, CAV3, CAVIN4, CBR1, CBR3, CCL2, CCR5, CD34, CD40LG, CD46, CDH2, CHGA, CHRM2, CLU, COA5, COL3A1, COX15, CP, CRP, CRYAB, CSF3, CSRP3,
CTLA4, CTNNA3, CTNNB1, CTSD, CX3CR1, CXADR, CXCL10, CXCL9, CYP11B2, CYP2J2, DAG1, DCAF8, DES, DMD, DMPK, DNAJC19, DSC2, DSG2, DSP, DUSP4, DYSF, EDN1, EDN2, EDNRA, EDNRB,
ELAC2, EMC7, EMD, ERBB2, ESR1, ESR2, EYA4, FAH, FAS, FASLG, FHL1, FHOD3, FKRP, FKTN, FN1, FRMD4B, FXN, GADD45B, GATA4, GATAD1, GDF1, GDF15, GJA1, GLB1, HADHA,
HCN4, HFE, HJV, HLA-DPB1, HLA-DQB1, HLA-DRB1, HLA-DRB4, HLA-G, HMGB1, HSPB7, IFNG, IGF1, IGF1R, IGFBP1, IGFBP3, IL10, IL12B, IL15, IL17A, IL17F, IL1B, IL1RN, IL4R, IL6, IL7,
INHBA, ISG15, ITGA11, ITGA7, ITGB1, ITGB1BP2, ITPR2, JPH2, JUP, KCNH2, KCNJ11, KCNQ1, KDM4A, KIT, KLF10, KLK1, LAMA2, LAMP2, LDB3, LEP, LEPR, LMNA, LRP1, MAP1LC3A, MAP2K6,
MAPK14, MAPRE1, MASP2, MEF2C, MIF, MIR1-1, MIR146A, MIR199A1, MIR208A, MIR214, MIR221, MIR29A, MIR451A, MIR499A, MMP1, MMP10, MMP14, MMP2, MMP3, MMP7, MMP9, MRPL3, MRPS22, MSTN, MT-ND1,
MT-ND5, MT-TI, MT-TL1, MTO1, MUC16, MYBPC1, MYBPC2, MYBPC3, MYH3, MYH6, MYH7, MYH7B, MYL1, MYL2, MYL3, MYOM1, MYOT, MYOZ2, MYPN, NAGA, NCAM1, NDUFV1, NDUFV2, NEBL, NEXN,
NFE2L2, NFKB1, NFKBIL1, NKX2-5, NLRP3, NOS2, NOS3, NPPA, NPPB, NPPC, NPR2, NPY, NR1H3, NR3C2, NRIP1, OBSCN, OSM, PDCD1, PDE5A, PERP, PGF, PGM1, PIM1, PKP2, PLN,
PMM2, POLG, PPARGC1A, PPARGC1B, PRDM16, PRKACA, PRKAG2, PRL, PSEN1, PTGS2, PTPN11, PYGB, RAF1, RBCK1, RBM20, RNR2, RYR2, SCN5A, SCO2, SDHA, SERPINE1, SGCD, SGK1, SLC22A5, SLC25A3,
SLC25A4, SLC25A5P8, SMARCA4, SOD2, SPEG, SQSTM1, STAT3, STK11, SYNE1, TAFAZZIN, TCAP, TFAP2A, TGFB1, TIMP1, TIMP2, TIMP4, TIRAP, TLR4, TMEM43, TMEM70, TMPO, TNC, TNF, TNFRSF11B, TNFRSF12A,
TNFSF10, TNFSF12, TNNC1, TNNI1, TNNI3, TNNT1, TNNT2, TP53, TP63, TPM1, TRIM63, TRPV2, TSFM, TTN, TTR, TWIST1, TXNRD2, VCL, VEGFA, VWF, XIRP1, YAP1, ZBTB17
